Transcription factor: ZNF780A (zinc finger protein 780A)
Species: Homo sapiens
Database: ChEA3 tissue library, liver
Content: genes co-expressed with the factor in samples of this tissue

Co-expressed genes (300):
ERVW-1, ALG11, ZNF717, UNC80, GADL1, TIGD1, CAPS2, EFCAB3, ZNF471, IGFL4, CYB5R4, SHPRH, KIAA2012, STX17, PUS7L, CTD-2554C21.2, CFAP69, KATNAL2, RP11-484L7.2, SLCO1B7, CCDC169, DYNAP, EPPIN, ADAM32, AL023806.1,
UBR2, CCDC125, RP11-9J18.1, APOL4, B4GALNT2, ATAD2B, RP11-453N18.1, CTCFL, TTC21B, REDIC1, AP002962.1, BIRC6, TEX35, STK33, DELEC1, WTIP, FGF13, GALR1, ZNF493, PIK3C3, FRRS1, ZNF407, ZNF519, AC008072.1, OLA1P3,
NUDT6, ZBTB37, LCLAT1, EFHC1, ZSCAN30, CYB5R5, SH2D6, MDN1, SUCLG2P4, RP5-1063M23.3, ZNF429, HYKK, DDHD1, ZNF562, TAS2R30, RP11-749H20.3, CHRM5, TMC2, PEX1, CSNK1A1P1, HEMK2, ZC3H11D, TBC1D32, RP11-507K12.1, STK31,
RC3H1, KIAA0825, TPP2, CCDC30, INTU, FAM221A, CARF, FBXO16, POU5F2, RP11-286N22.8, MTCYBP31, MACO1, TAC4, IQCF3, C12orf60, PRDM5, ZNF569, SPG11, PIAS2, SOX5, ZNF141, SULT1C5P, ANKRD20A19P, RP11-646I6.3, NCOR1,
ARHGAP42P3, METTL15, XRN1, ZNF200, RP11-419L9.1, OR14A16, ALG10B, ZNF780B, CYP46A1, INMT-MINDY4, ZNF585A, MAPDA, INVS, TANGO6, RTTN, LINC02898, CEP43, ANG, GPM6BP1, GPM6BP2, RP11-157E21.2, OR6C66P, RP4-736I12.1, RP3-369A17.6, USP33,
CCDC144A, WDR7, MTND2P39, SOCS5P1, CLEC1B, RP11-200A13.3, ZNF670-ZNF695, TRPM7, OR5AL1, RP1-273P12.1, PGBD2, TTC34, ZNF280D, EIF1P7, RP11-279O22.1, RP11-626K17.2, RP11-812E19.13, NPAP1, ZNF460, FCN2, ZNF852, TDRD3, ZNF37BP, ERVFRD-1, ZNF619,
CEP192, TBCK, RP1-197O17.3, OR4R3P, DMXL1, RP11-5C23.4, XPNPEP3, TPRG1, TMEM161B, AC009237.6, IGHV3-50, MICC, OR4X7P, RP11-1118M6.2, RP11-12K11.1, RP5-1193P9.2, CHMP1B2P, RP11-455G16.1, HMBOX1, ZNF37A, IGKV3-25, KRTAP3-4P, LRRC34P2, OR2W1, RP1-91N13.1,
RP11-289E15.1, RP11-444K7.8, LL22NC03-123E1.5, RP11-526A4.1, CLASP2, ZNF383, KCNV1, AC008173.1, MTND1P20, AC091069.1, CCDC122, FNIP1, AC096949.1, ZC3H6, UBR3, LRRC30, HELB, MTND3P7, FAM228B, GTF2IP7, C5orf63, ZFP30, AC004866.3, TNRC6B, AP001506.1,
SIGLEC21P, GLB1L3, RP11-323C15.1, KANSL1L, GLUD1P9, CTD-2311M21.2, RP11-554L12.3, C4BPA, OR2J1, LHFPL5, ANKRD44, CCDC144BP, SLC20A1P3, MTND4P3, LCOR, RP11-203I2.2, HACE1, RP3-377O6.2, NXF3, CHP2, TMEM182, OR52J2P, GTPBP10, ZNF445, RP11-110F24.1,
RP11-485B17.12, CCDC38, RP11-407P18.1, TEX9, RP11-420A21.1, RP11-324E6.4, GGNBP1, OR8H3, CTD-3073N11.7, TAS2R64P, RP11-167P23.2, RP11-111A24.2, POTEC, RPL7L1P10, RP11-651H2.1, EVI5, RPL23AP54, FAM184A, ZFP91-CNTF, MSH3, PTCD3, ARAFP1, CLN5, VCPIP1, MYCBP2,
TAF1, ZZZ3, FTLP18, OR8L1P, ZNF197, WBP1LP5, TPRXL, RP11-693I21.1, RP11-321E2.11, AC005626.3, MED28P4, RP11-414H17.2, RP1-76C18.1, OR8J3, DEFB104A, RP11-272G22.1, MKLN1, RP6-14C6.3, FAT1P1, RP11-182E14.1, LRBA, OSBPL9P5, RELCH, BRWD1, SRIP1,
CTC-788C1.2, RP11-683L23.6, RP5-1193P9.4, KRTAP15-1, RP1-249C1.1, RPL17P25, AC133104.2, HNRNPA1P54, ZNF140, MTCO2P24, CNTLN, RP4-562D20.2, USP9YP31, ATM, OR4A17P, RP11-23A22.1, RP11-782E2.2, CTD-2267G17.2, RP5-964H19.4, RP3-433G13.1, CHD9, MTCO1P52, OR10G5P, RP11-313C15.2, AC136896.2
